Organism: Bos taurus
Source: Gene Ontology annotations
Aspect: biological process
Evidence codes: IEA electronic annotation; ISS sequence or structural similarity

Genes annotated directly (3):
- RSPO3 (R-spondin 3): involved in, ISS
- GPR161 (G protein-coupled receptor 161): involved in, ISS
- INTU (inturned planar cell polarity protein): involved in, IEA; ISS

Genes annotated directly: involved in, IEA (15):
GLI3, LRP4, GREM1, CHD7, SALL1, VPS54, KREMEN2, RSPO4, RARG, WNT3, SMOC1, COMP, RSPO2, PRICKLE1, MAP3K20

Further genes annotated to more specific terms (25):
- NIPBL (NIPBL cohesin loading factor)
- BMP4 (bone morphogenetic protein 4)
- WDPCP (WD repeat containing planar cell polarity effector)
- SEMA3C (semaphorin 3C)
- CIBAR1 (CBY1 interacting BAR domain containing 1)
- SCX (scleraxis bHLH transcription factor)
- HDAC1 (histone deacetylase 1)
- COL2A1 (collagen type II alpha 1 chain)
- MEGF8 (multiple EGF like domains 8)
- OSR1 (odd-skipped related transcription factor 1)
- SULF1 (sulfatase 1)
- SP9 (Sp9 transcription factor)
- WNT5A (Wnt family member 5A)
- KDF1 (keratinocyte differentiation factor 1)
- HOXA11 (homeobox A11)
- TFAP2A (transcription factor AP-2 alpha)
- TMEM107 (transmembrane protein 107)
- AFF3 (ALF transcription elongation factor 3)
- TWIST1 (twist family bHLH transcription factor 1)
- SALL3 (spalt like transcription factor 3)
- NFIA (nuclear factor I A)
- TBX2 (T-box transcription factor 2)
- PLXNA2 (plexin A2)
- SHH (sonic hedgehog signaling molecule)
- PTCH1 (patched 1)

GO term: limb development
The process whose specific outcome is the progression of a limb over time, from its formation to the mature structure. A limb is an appendage of an animal used for locomotion or grasping. Examples include legs, arms or some types of fin.
Identifier: GO:0060173
Synonyms: paired limb/fin development
Parent terms: is a appendage development
Child terms with annotated genes: limb morphogenesis (28); nail development (1); deltoid tuberosity development (2); limb epidermis development (1)
